Organism: Homo sapiens
Source: Harmonizome dataset NURSA Protein Complexes
Set type: protein complex
Association: protein-protein complex associations by identification of protein in complex recovered using IP-MS
Measurement: protein complex by immuno-precipitation followed by mass spectrometry

Genes (19):
ATF2, ATF7, CMC1, DCD, DDX5, EEF1A1, FHL3, HSPA8, LGALS3, MTMR14, PPIL3, SENP8, SRSF7, SYNE2, TFG, TOP2A, TUBA1C, TUBB, UNC80

Gene set: SC-242 (ATF2)
